Organism: Mus musculus
Source: miEAA, GO Annotations indirect mature

microRNAs (47):
mmu-miR-466k, mmu-miR-511-3p, mmu-miR-466d-5p, mmu-miR-5133, mmu-miR-466a-3p, mmu-miR-467f, mmu-miR-1897-3p, mmu-miR-363-5p, mmu-miR-466p-5p, mmu-miR-26b-5p, mmu-miR-669f-3p, mmu-miR-466d-3p, mmu-miR-5130, mmu-miR-9-5p, mmu-miR-181a-5p, mmu-miR-181d-5p, mmu-miR-126a-3p, mmu-miR-18a-5p, mmu-miR-1198-5p, mmu-miR-450b-5p, mmu-miR-466i-3p, mmu-miR-327, mmu-miR-1187, mmu-miR-7b-5p, mmu-miR-126a-5p,
mmu-miR-467g, mmu-miR-466n-3p, mmu-miR-27b-3p, mmu-miR-30c-5p, mmu-miR-199a-3p, mmu-miR-466e-3p, mmu-miR-7a-5p, mmu-miR-297b-3p, mmu-miR-362-3p, mmu-miR-466a-5p, mmu-miR-466l-5p, mmu-miR-452-5p, mmu-miR-669m-3p, mmu-miR-128-3p, mmu-miR-466f-3p, mmu-miR-466i-5p, mmu-miR-134-5p, mmu-miR-449a-5p, mmu-miR-27a-3p, mmu-miR-329-3p, mmu-miR-466e-5p, mmu-miR-1902

microRNA set: positive regulation of granulocyte differentiation (GO:0030854)
